JUN human tf ARCHS4 coexpression
Homo sapiens, Enrichr library ARCHS4 TFs Coexp

Set type: genes whose expression correlates most with the named gene across public RNA-seq samples
Resource: http://amp.pharm.mssm.edu/archs4

Genes (299):
ABCC9, AC002984.2, AC007229.3, AC090958.1, AC104389.1, AC104389.2, ADAMTS1, ADAMTS18, ADAP2, ADCY4, ADGRG1, AL354828.2, APCDD1, APLN, APOLD1, ARHGEF40, ATF3, BAG3, BARHL1, BHLHE40, BRD2, BTG1, BTG2, C11orf96, C1QTNF5,
C2CD4B, CBX4, CCDC3, CCL2, CCM2L, CCN1, CCN2, CDK9, CDKN1B, CEBPD, CENATAC, CFAP52, CFD, CH507-42P11.8, CHST2, CIC, CLDN5, CLK1, CNPY1, COL9A1, CREBBP, CRYAB, CSF1R, CSNK1E, CSPG5,
CSRNP1, CTD-2135J3.4, CTD-3088G3.8, CTD-3199J23.6, CXCL12, CXCL2, CXCR4, CYP26B1, DAQB-143M3.10, DBX2, DCLK2, DIP2A, DIPK1C, DLC1, DNAH1, DNAJA4, DNAJB4, DRD5, DTX4, DUSP1, DUSP8, E2F3P2, EDN1, EFCC1, EGR1,
EIF1P6, EMC3-AS1, EN2, ENTREP1, FABP7, FAM110D, FAM181B, FAM90A1, FBRS, FBRSL1, FBXL14, FGFBP3, FOS, FOSB, FOSL2, FOXC1, FOXF2, FOXL2, FOXS1, FZR1, GADD45A, GADD45B, GEM, GGT5, GPC5,
GUCY1A2, H1-10, HBEGF, HECW2, HES1, HEXIM1, HEY1, HEY2, HIC1, HIGD1B, HRH1, HSP90AA1, HSP90AA2P, HSPA1A, HSPA1B, HSPA6, HSPB1, HSPE1, HSPH1, ID4, IER2, IER5, IER5L, IFT122, IGFBP7,
IL18BP, INSC, INSIG1, IRF2BP2, IRS2, ITGA1, ITIH5, ITM2A, ITPRIP, JAG1, JMJD6, JUNB, JUND, KANK3, KCNJ8, KCTD12, KCTD9P6, KDM2A, KDM6B, KLF2, KLF4, KLF6, KLF9, KLHL15, KLHL36,
KMT2B, KMT2D, LEMD2, LENG8, LHFPL6, LYPD1, LYVE1, MAN2C1, MCL1, MECP2, MED15P9, MEF2D, MIDN, MIR9-1HG, MLLT6, MMD2, MS4A7, MSX1, MT-ATP8, MT-ND3, MTND5P1, MUSTN1, MYADM, MYL12BP1, MYLIP,
MYO15B, NBPF25P, NBPF9, NCAN, NCK2, NCKAP5, NCOR2, NFKBIZ, NKX6-1, NLRC5, NNAT, NOTCH3, NPAS3, NR2F1, NR4A1, NR4A2, NR4A3, NRARP, NTN1, NTRK2, OR2H2, OTUD1, PALD1, PCSK7, PDE8A,
PDGFB, PDGFRB, PDGFRL, PER1, PIGA, PIK3R1, PIM3, PKD1P1, PLEKHM1P1, PLK3, PLPP3, PLXDC1, PNRC1, POLR1F, PPP1R15A, PPP1R15B, PRR14, PTCH1, QKI, RALGDS, RASL11A, RASSF10, RBMS2, RELA, RELT,
RGCC, RGS1, RGS16, RGS5, RHOB, RND1, RNF180, RP11-1212A22.1, RP11-162A12.3, RP11-162O14.1, RP11-162O14.2, RP11-305B6.1, RP11-320A16.1, RP11-528A10.1, RP11-574K11.31, RP11-958N24.1, RP4-775C13.1, RPL14P3, RPL23P10, RPL30, RPL7L1P3, RPL9, SCRG1, SF1, SFMBT2,
SGK1, SLC12A7, SLC25A25, SLC6A16, SLC7A13, SLCO2A1, SMAD7, SOCS3, SON, SOX17, SOX18, SOX2, SOX9, SPARCL1, SPATA13, SPON1, SPRED1, SRF, SRRM2, SRSF5, SULT1C2, SULT1C4, TAF1C, TAMALIN, TEX22,
TMIGD3, TMPOP1, TNFAIP3, TNN, TNRC18, TOB2, TRIB1, TRIM8, TSPAN14, TTYH2, UBB, USF2, XXBAC-BCX105D18.9, ZBTB10, ZC3H12A, ZCCHC8, ZDHHC8, ZFAND2A, ZFP36, ZFP36L1, ZNF362, ZNF503, ZNF703, ZNF807P
